Organism: Rattus norvegicus
Source: Reactome, Enrichment Map gene sets
Note: members projected from human orthologs

Genes (4):
Lbr, Hdac1, Hdac2, Sin3a

Pathway: Regulation of MECP2 expression and activity
Identifier: R-RNO-9022692.1
